Cell type: Gc-ec, Kidney
Species: Homo sapiens
Database: singleCellBase
Papers: Single cell transcriptomics identifies focal segmental glomerulosclerosis remission endothelial biomarker
Tissue: Kidney

Markers, PMID 32107344 (2):
EHD3 CD34
